Organism: Rattus norvegicus
Source: Alliance of Genome Resources disease annotations
Evidence codes: IEA electronic annotation; IEP expression pattern

Associated genes (7):
- Ager (advanced glycosylation end product-specific receptor): marker, IEP PMID:24291733; IEP PMID:23529380
- App (amyloid beta precursor protein): marker, IEP PMID:28885995
- Dusp1 (dual specificity phosphatase 1): marker, IEP PMID:17601561
- Gsk3b (glycogen synthase kinase 3 beta): marker, IEP PMID:26970304
- Ide (insulin degrading enzyme): marker via orthology, IEA based on IDE (Hsa)
- Ngfr (nerve growth factor receptor): marker, IEP PMID:23528019
- Pparg (peroxisome proliferator-activated receptor gamma): marker, IEP PMID:24291733

Disease: diabetic encephalopathy
A brain disease that is characterized by functional impairment of cognition, cerebral signal conduction, neurotransmission and synaptic plasticity, and underlying structural pathology associated with diabetes.
Identifier: DOID:0050850
Synonyms: diabetic encephalopathies
Parent terms: is a Diabetes Complications; is a brain disease
